GO term: paramesonephric duct development
Species: Danio rerio
Database: Gene Ontology annotations
Description: The process whose specific outcome is the progression of the paramesonephric duct over time, from its formation to the mature structure. Mullerian ducts (or paramesonephric ducts) are paired ducts of the embryo that run down the lateral sides of the urogenital ridge and terminate at the mullerian eminence in the primitive urogenital sinus. In the female, they will develop to form the fallopian tubes, uterus, cervix, and the upper portion of the vagina; in the male, they are lost. These ducts are made of tissue of mesodermal origin.
Identifier: GO:0061205
Synonyms: Mullerian duct development
Parent terms: is a developmental process involved in reproduction; is a tube development; is a animal gross anatomical part developmental process
Aspect: biological process
Evidence codes: ISS sequence or structural similarity

Genes annotated directly (1):
- lhx1a (LIM homeobox 1a): involved in, ISS
